GO term: chromosome localization to nuclear envelope involved in homologous chromosome segregation
Species: Xenopus tropicalis
Database: Gene Ontology annotations
Description: The directed movement of a chromosome to the nuclear envelope that contributes to homologous chromosome segregation and precedes synapsis.
Identifier: GO:0090220
Synonyms: chromosome localisation to nuclear envelope involved in homologous chromosome segregation
Parent terms: is a chromosome localization; part of homologous chromosome segregation
Child terms with annotated genes: meiotic telomere clustering (3)
Aspect: biological process
Evidence codes: IBA biological aspect of ancestor

Genes annotated directly (1):
- kash5 (KASH domain containing 5): involved in, IBA

Further genes annotated to more specific terms (3):
majin, terb1, terb2
